# hsa-miR-450b-5p

Organism: Homo sapiens
Source: Harmonizome dataset TargetScan Predicted Conserved microRNA Targets
Set type: microRNA
Association: target gene-microRNA associations predicted using conserved miRNA seed sequences
Measurement: association by computational motif search

Genes (780):
SP4, MAP2, ELAVL4, PEX5L, CHMP2B, RARG, RAB11A, ZBTB20, TUBA4A, NOXRED1, GNA13, DENND10, PTPRZ1, SPTSSB, MRPL35, PABPC1, CNOT7, CUL5, REP15, ISM1, CCNC, SLBP, SIAH1, TRO, UBR1,
CBX6, NUGGC, GEM, PHIP, PAK2, SUPV3L1, CCR6, PDE10A, CAMTA1, TUB, SLAMF1, PHF20, MAGED4, MAGED4B, CDC14B, KCNIP3, KATNIP, SLC9C1, SPRY1, ATP8B2, FRMD4A, PLEKHA8, CDKL4, CCDC43, YEATS2,
MAMDC2, BRF2, GABPA, ATP11C, SALL4, CAPZA2, KIF21A, SLC5A9, ZNF483, ZIC3, SEPHS2, GRM8, CALM1, COG5, KMT2E, DUSP7, SYT7, VSTM4, GPM6A, SIRPA, HERC3, ATP5MG, AGO3, MED26, SEC63,
CACNA1B, RASSF5, ABCA1, LAMP2, CACNA1C, FAM117B, MCAM, BCLAF3, DKK3, MOSPD1, ISL1, N4BP2, AAGAB, TMEM255A, PAX9, ATP9A, OLIG2, CDC42EP3, GABBR2, SRRM1, SPHKAP, GNAI3, TTBK2, CLIP4, TMEM230,
DCP1A, ARMC8, ARID4A, ODAPH, CAMK2N1, UBE2I, AKAIN1, ZBTB10, FNDC3B, VCP, AGPAT5, SKP1, TRIO, UBE2A, SMC1A, AUTS2, CCDC85C, TXK, HMGB1, ADCY5, POLG, SOX2, MAP3K13, MAGED1, PURA,
GFRA2, GNA12, PMEPA1, FOXE1, SP100, THUMPD1, SFRP2, CELF1, CREB3L2, SPRY2, EIF2D, POLR3F, HNRNPA3, TLCD3A, PISD, SENP8, TMEM33, KLF12, TBC1D8B, ZBTB43, RPP14, TYW2, EDA, THSD7A, CPEB4,
ACVR2B, ING3, PAN2, SLMAP, COPS2, PTPRR, GALNT2, RMP64, PLEKHF2, NKX3-1, STARD9, ATP2C1, SLC17A6, LYPLA1, FBXW7, ADARB1, PLIN1, SLC35A3, CNTN3, MIER1, VMA21, BPTF, RHOBTB3, ERBB2, ADAMTS2,
KIAA1217, RCOR1, IRF2BPL, GSPT2, CHM, TRIM2, LRP6, SLITRK2, MFF, MEF2C, FANCI, C5orf47, SMAD5, KRTAP4-12, ENTREP1, ENAM, PCDH8, ARPC5, TCEA3, SPTBN4, NR4A2, CDH6, CCDC148, CALM2, ENOX2,
HEXIM1, SNAP29, PRDM5, ANKS1B, C1QTNF3, NBEA, SERPINA5, MTDH, TENM4, RPRD1A, LHX1, MARCHF7, ABHD17B, BZW1, GRM4, PPP2R5E, SENP1, FHL5, CCNK, BTG3, ETV6, CLEC3B, ACVR1, PURB, PPP1R12A,
TMEM106B, LNPEP, PBRM1, ITSN1, TCF7L2, RAB22A, CHIT1, ADGRA2, SOX21, RANBP9, NTN4, CNEP1R1, DIXDC1, ZFY, FKBP7, MARCHF5, VPS13B, GPR158, KAT2B, SHB, PDCD6IP, WNT2, PPIL6, XKR4, IL16,
STEAP4, TRIM67, RAB23, LRRC58, DDX50, SERP1, RSPO2, VPS36, ZFC3H1, LPGAT1, SLC30A5, CHMP4B, CCAR1, KLHL27, PPP3CB, ANTXR1, KPNB1, RNF125, HAPSTR1, ZBTB11, PHKB, RUNX1, FOXO1, DYRK1A, PRPSAP1,
KPNA6, GSPT1, IGF1, RBPMS2, ELOC, MAN1A1, CS, RBMS2, ECPAS, NPVF, C1orf21, RHBDL3, GSK3B, SCN9A, SNX1, SLC5A3, ZBTB8A, TMC6, MYT1L, REV1, WDR45B, DHRS4L1, NANOS1, CREG1, EIF2S2,
FAN1, PGAP1, MEX3B, ETS1, MYCL, CBX4, TMEM178A, SAMD5, PRRC2B, AFF3, RAD50, GPBP1, PCSK4, MXRA7, RAB3IP, KLHL6, RRAGA, GGT7, UNK, TAB3, ZBTB5, ASAP2, PRSS23, SP3, TMEM220,
TIMP3, VPS37A, PADI2, IFI44L, JMY, ACTN1, ARL5A, UBE2U, C3orf70, TOMM70, VOPP1, NSG1, BRME1, FLT1, NR3C2, FOXG1, TMEM123, USP25, ATP11B, GLIS2, PSTPIP2, ANK3, SBNO1, DSE, DORIP1,
TBXT, PNPLA4, U2SURP, SIPA1L3, SOST, RAB3GAP2, HOOK3, FNDC5, STIM2, PLA2G3, PRDM16, SYT11, ZNF148, ESRRG, ELK4, DLC1, AGAP2, CAB39, TEAD1, EPB41L1, NR1D2, KIAA0753, PRICKLE2, GPR85, TXNDC15,
SLC25A25, RGMB, LDLR, RPS6KB1, USP47, GUCD1, CDKN1C, RCOR3, KLF13, INSYN2A, SSPN, KIF26B, CPEB3, YIPF5, ZNF654, ADAM19, PPP3CA, ATXN3, TENT4B, BRCC3, DLX2, F2R, GAPT, SALL1, VAT1L,
SGCD, MRC1, CNGA3, CNTNAP1, CD2AP, NFIB, LRRN1, EBF3, SAMD4A, ZNF106, CSRNP3, RIMS2, ZNF764, SRSF4, TMEM167B, ME1, SRSF7, CASP7, HOXC13, GAB1, FAM120A, ACVR1C, KCNB1, EMSY, SUN2,
UBR7, EIF5, WWP1, PCDH19, APC, KCNH7, DYNLT4, WAC, SHMT1, GDI1, DPY19L3, FAM135B, MEIS1, SLC6A15, TP53I11, GRIP2, FAM43A, PKHD1, C1RL, SPOCK3, MED12, HIPK1, RERE, UBASH3B, KIF1B,
CAMK2A, SLC30A7, ANKRD12, KCNMA1, ZDHHC7, TSPYL4, TRAPPC8, MIMS2, IFIT5, TRIM63, SOX9, SLC12A5, FLRT3, STYX, CCND2, STX1B, ZNF521, WDFY3, CEP350, ASH1L, LHX8, PRR5L, SIX3, CTCF, PRKAA1,
GABRB2, SEC14L1, CADM1, PHF14, CCDC140, TRAF3, MED13L, EBF1, CSTF2T, OSBPL9, SCAF11, LINGO2, SREBF1, LENG8, HOXC10, FGFBP3, CCNT2, VCPIP1, MKX, ANKS6, FOXO3, ZBTB46, UBE2K, ATRN, ARID1A,
ABAT, PAX6, SERBP1, AGFG1, NDFIP1, ST6GAL2, DIAPH1, DCBLD2, LUC7L3, METTL9, TANGO6, RMND5A, TSHZ2, CNIH1, ZC4H2, PLCL1, FAM168B, TBC1D15, NFAT5, FYTTD1, ARB2A, PTBP1, BNC2, SPAG9, ZSWIM6,
NUDT4, ZBTB38, PTER, IPO5, RGS5, FOXN3, ZMIZ1, KBTBD6, JCAD, LOXL4, KRT33B, MLLT6, JAG1, ARL6IP5, UNC13A, TAFA5, CNTNAP3B, GRB2, FHIP2B, TRHDE, SATB2, MMP24, SMCHD1, CTBP2, UBFD1,
BACH2, PDS5A, BICD2, MTMR2, DAZL, ARHGAP29, SGMS2, FGF12, ZNF385C, WNT5A, PARP16, ARNT, PLXDC1, DCUN1D1, IFFO2, SLC7A14, HIPK2, CDH13, CACNG6, AMER1, JADE1, RHOQ, APOA5, TMEM184A, EPHA8,
PCBP2, ZNF367, ZFAND5, FIGN, SMIM8, CNBP, WWTR1, DCX, WIZ, KCMF1, IQSEC1, PLAG1, RBMS3, DUSP5, CYP8B1, PCDH10, SYT14, BCL11B, ETS2, TAOK1, LARP4, LARP1, ZFHX4, ST8SIA2, TMEM121B,
CLDN11, OSBPL6, PAX2, XKR6, CADM4, BSN, ZMYM2, SGK3, F13A1, LDLRAD4, C8orf44-SGK3, EVI5, DUSP8, CREBL2, MAF, PTPRF, TMEM41A, KLHL5, IST1, PRKCA, PTP4A1, CAPN14, PCDH17, ABLIM1, DCLK1,
SPECC1L, PARVA, XIAP, BRWD3, SLCO3A1, PCDHA11, PCDHA12, PCDHA13, UACA, RAB43, MED12L, PCDHAC2, PCDHAC1, PCDHA10, PCDHA9, PCDHA8, PCDHA5, PCDHA4, TMOD2, PCDHA7, PCDHA1, PCDHA3, PCDHA2, PCDHA6, IRS2,
XPO4, C2orf69, KDM7A, UBA6, DAB2IP, ATP2B4, RAB2A, SP8, SMAD2, MINAR1, PRDM1, RABL3, VAPA, THRB, SLAIN2, NMT2, ZNF516, QKI, CD93, SAP30L, SIX4, DLGAP2, SSH2, NSL1, LIMD1,
UBE2W, GPATCH8, CPN2, ZFX, HDX, SKI, MBNL1, RORA, C5orf63, RYBP, ZYG11B, SOX6, TMEM178B, SOCS6, DCAF16, NEBL, PDK3, BCL7A, RPGRIP1L, DBT, ST8SIA3, CTNND1, KCNK10, PITPNA, ARK2C,
TLCD4, MEF2A, BTBD9, TFRC, CACNG2, TRPS1, EFNB2, MYO5A, TNPO1, ERCC4, ADRA2B, DSEL, CCSER2, CADM2, CACNB4, USP46, ENAH, HIC2, CLCN4, SLC4A7, TMCC3, FAT3, CACNA1E, ZDHHC20, LSM8,
TMEM245, DCTN5, MIR1915HG, ATP2B2, LEPROT, NOL4L, SLC24A4, INO80D, ADAM12, SHANK2, SEPSECS, MYH10, DIO2, ELFN2, SLC7A11, FGF9, ANKRD50, JAZF1, VAPB, TRIM13, FRMPD4, CREBZF, ISY1-RAB43, BPNT2, ITPRIPL2,
ANO3, ARHGAP5, AGO1, NUFIP2, POU2F1, FOXP2, LPP, RLIM, IPCEF1, UCHL5, KPNA1, ELL2, MTX3, MEGF9, JADE2, SLC11A2, LARP4B, ATXN7, CDHR3, SAMD12, CLCN5, XYLT1, MMP16, GATAD2B, SPRY4,
HELZ, KIAA1549L, MN1, ANTXR2, UNC80

Link: http://www.targetscan.org/cgi-bin/targetscan/vert_70/targetscan.cgi?mirg=hsa-miR-450b-5p
